Gene list: PIGQ
Species: Homo sapiens
Database: Harmonizome dataset Pathway Commons Protein-Protein Interactions
Description: phosphatidylinositol glycan anchor biosynthesis, class Q. This gene is involved in the first step in glycosylphosphatidylinositol (GPI)-anchor biosynthesis. The GPI-anchor is a glycolipid found on many blood cells and serves to anchor proteins to the cell surface. This gene encodes a N-acetylglucosaminyl transferase component that is part of the complex that catalyzes transfer of N-acetylglucosamine (GlcNAc) from UDP-GlcNAc to phosphatidylinositol (PI). Alternatively spliced transcript variants encoding different isoforms have been found for this gene. [provided by RefSeq, Jun 2012] (NCBI Entrez Gene Database, 9091)
Link: http://www.ncbi.nlm.nih.gov/gene/9091
Set type: interacting protein
Association: protein-protein associations from low-throughput or high-throughput protein-protein interaction data
Measurement: association by data aggregation

Genes (7):
UBC, PIGA, PIGP, PIGC, SMAD1, PIGH, TSG101
